Organism: Homo sapiens
Source: MSigDB 2026.2.Hs, GO molecular function

Members (8):
- TKTL2 (transketolase like 2)
- HACL1 (2-hydroxyacyl-CoA lyase 1)
- DHTKD1 (dehydrogenase E1 and transketolase domain containing 1)
- OGDHL (oxoglutarate dehydrogenase L)
- TKT (transketolase)
- HACL2 (2-hydroxyacyl-CoA lyase 2)
- OGDH (oxoglutarate dehydrogenase)
- TKTL1 (transketolase like 1)

Set: GOMF_THIAMINE_PYROPHOSPHATE_BINDING
thiamine pyrophosphate binding
Exact source: GO:0030976
